microRNA set: Glutathione metabolism
Species: Homo sapiens
Database: miEAA, miRPathDB KEGG mature

microRNAs (3):
- hsa-miR-433-5p
- hsa-miR-4674
- hsa-miR-7855-5p
